# DPYSL5

Organism: Homo sapiens
Source: miEAA, NPInter mature

microRNAs (37):
hsa-miR-1264, hsa-miR-130b-3p, hsa-miR-141-3p, hsa-miR-186-3p, hsa-miR-1914-3p, hsa-miR-19a-3p, hsa-miR-19b-1-5p, hsa-miR-216b-5p, hsa-miR-221-3p, hsa-miR-224-3p, hsa-miR-26a-1-3p, hsa-miR-26a-2-3p, hsa-miR-299-3p, hsa-miR-29a-3p, hsa-miR-29b-2-5p, hsa-miR-29c-3p, hsa-miR-3146, hsa-miR-3170, hsa-miR-330-3p, hsa-miR-342-3p, hsa-miR-361-3p, hsa-miR-377-3p, hsa-miR-380-3p, hsa-miR-4270, hsa-miR-4271,
hsa-miR-4305, hsa-miR-4315, hsa-miR-449c-3p, hsa-miR-513a-3p, hsa-miR-514a-3p, hsa-miR-514b-3p, hsa-miR-548c-3p, hsa-miR-563, hsa-miR-606, hsa-miR-6835-3p, hsa-miR-767-3p, hsa-miR-885-3p
